microRNA family (representative): cel-miR-1832
Species: Caenorhabditis elegans
Database: TargetScan Worm 6.2
Method: predicted from conserved seed matches in 3' UTRs; 8mer sites are usually the strongest, then 7mer-m8 and 7mer-A1

Predicted targets with a conserved site (29):
- tmem-184 (Transmembrane protein 184B)
- C44C10.9 (CX domain-containing protein;Microtubule-associated protein Jupiter)
- C02B10.3 (EGF-like domain-containing protein C02B10.3)
- lin-23 (F-box domain-containing protein;F-box/WD repeat-containing protein lin-23)
- frm-10 (FERM domain-containing protein 8)
- ttr-14 (Transthyretin-like family protein)
- tram-1 (Translocating chain-associated membrane protein)
- adm-4 (Disintegrin and metalloproteinase domain-containing protein 17 homolog)
- pmp-3 (ATP-binding cassette sub-family D member 4)
- idha-1 (putative isocitrate dehydrogenase)
- T05A1.5 (Major facilitator superfamily (MFS) profile domain-containing protein)
- mig-15 (Serine/threonine-protein kinase mig-15)
- lgc-57 (Glycine receptor subunit beta-type 4)
- ZK1321.4 (PDZ domain-containing protein)
- cbp-1 (Protein cbp-1)
- rho-1 (Ras-like GTP-binding protein rhoA)
- lin-14 (Protein lin-14)
- ret-1 (Reticulon-like protein)
- msi-1 (RNA-binding protein Musashi homolog 1)
- nep-21 (Neprilysin-2;Neprilysin-21)
- K08E4.3 (uncharacterized protein)
- ifet-1 (Translational repressor ifet-1)
- dve-1 (Homeobox protein dve-1)
- W09G3.6 (HPS5-like beta-propeller domain-containing protein;RING-type domain-containing protein)
- nkb-1 (Sodium/potassium-transporting ATPase subunit beta-1)
- syd-9 (Zinc finger protein syd-9)
- F26A10.2 (C2H2-type domain-containing protein)
- syx-3 (Putative syntaxin-3)
- cal-4 (EF-hand domain-containing protein)
